enteric nervous system development (GO:0048484)
Homo sapiens, miEAA, GO Annotations indirect mature

microRNAs (143):
- hsa-miR-222-3p
- hsa-miR-6785-5p
- hsa-miR-548an
- hsa-miR-603
- hsa-let-7g-5p
- hsa-miR-362-3p
- hsa-miR-6828-5p
- hsa-miR-1295b-5p
- hsa-miR-22-3p
- hsa-miR-33a-3p
- hsa-miR-4304
- hsa-miR-1273h-5p
- hsa-miR-887-5p
- hsa-miR-181b-5p
- hsa-miR-4262
- hsa-miR-507
- hsa-miR-409-3p
- hsa-miR-548x-5p
- hsa-miR-149-3p
- hsa-miR-4724-5p
- hsa-miR-3976
- hsa-miR-3129-3p
- hsa-miR-4478
- hsa-miR-202-3p
- hsa-miR-4282
- hsa-miR-4500
- hsa-miR-6788-5p
- hsa-miR-3180-3p
- hsa-miR-4728-5p
- hsa-miR-4710
- hsa-miR-4255
- hsa-miR-769-5p
- hsa-miR-153-3p
- hsa-miR-3190-3p
- hsa-miR-19a-3p
- hsa-miR-1294
- hsa-miR-7109-3p
- hsa-miR-5695
- hsa-miR-615-3p
- hsa-miR-6780a-5p
- hsa-miR-7-5p
- hsa-miR-190a-3p
- hsa-miR-454-5p
- hsa-miR-6749-3p
- hsa-miR-128-3p
- hsa-miR-9-3p
- hsa-miR-4458
- hsa-miR-877-3p
- hsa-miR-3180
- hsa-miR-3689c
- hsa-let-7c-5p
- hsa-miR-124-3p
- hsa-miR-6887-3p
- hsa-miR-410-3p
- hsa-miR-6894-5p
- hsa-miR-129-5p
- hsa-miR-543
- hsa-miR-96-5p
- hsa-miR-1281
- hsa-miR-3943
- hsa-miR-515-5p
- hsa-miR-4789-3p
- hsa-miR-665
- hsa-miR-148b-3p
- hsa-miR-548g-5p
- hsa-miR-8485
- hsa-miR-3680-3p
- hsa-miR-6888-5p
- hsa-let-7b-5p
- hsa-miR-548aj-5p
- hsa-miR-19b-3p
- hsa-miR-181d-5p
- hsa-miR-361-5p
- hsa-miR-7162-3p
- hsa-miR-1470
- hsa-miR-30c-1-3p
- hsa-miR-557
- hsa-miR-2278
- hsa-miR-448
- hsa-miR-92a-3p
- hsa-miR-6134
- hsa-miR-6883-5p
- hsa-miR-7106-5p
- hsa-miR-3065-3p
- hsa-miR-6799-5p
- hsa-miR-548f-5p
- hsa-miR-140-3p
- hsa-miR-8066
- hsa-miR-133a-5p
- hsa-miR-383-3p
- hsa-miR-6165
- hsa-miR-466
- hsa-miR-423-5p
- hsa-miR-6079
- hsa-miR-4499
- hsa-miR-4786-5p
- hsa-miR-1468-3p
- hsa-miR-98-5p
- hsa-miR-3941
- hsa-miR-6884-5p
- hsa-miR-4722-5p
- hsa-miR-181a-5p
- hsa-miR-5583-5p
- hsa-let-7e-5p
- hsa-miR-6816-5p
- hsa-miR-485-5p
- hsa-miR-3689a-3p
- hsa-let-7i-5p
- hsa-miR-3929
- hsa-let-7d-5p
- hsa-miR-4272
- hsa-miR-329-3p
- hsa-miR-7160-5p
- hsa-miR-671-5p
- hsa-miR-7854-3p
- hsa-let-7a-5p
- hsa-miR-519e-5p
- hsa-miR-22-5p
- hsa-miR-30b-3p
- hsa-miR-6779-5p
- hsa-miR-9-5p
- hsa-miR-548aw
- hsa-miR-302d-5p
- hsa-miR-181c-5p
- hsa-miR-4307
- hsa-miR-5196-3p
- hsa-miR-3689b-3p
- hsa-miR-5011-5p
- hsa-miR-499b-5p
- hsa-miR-30c-2-3p
- hsa-miR-548at-5p
- hsa-miR-3617-3p
- hsa-miR-450b-5p
- hsa-miR-3196
- hsa-miR-302b-5p
- hsa-miR-2116-5p
- hsa-let-7f-5p
- hsa-miR-1912-3p
- hsa-miR-3184-5p
- hsa-miR-484
- hsa-miR-3124-3p
- hsa-miR-548e-5p
- hsa-miR-4672
